Organism: Homo sapiens
Source: Enrichr library DisGeNET
Set type: genes associated with a disease
Resource: https://www.disgenet.org

Genes (13):
CCL2, CD40, DMD, IL10, IL17A, LGALS9, MIR155, MT-CO2, PRF1, PTGS2, SPP1, TLR3, VEGFA

Gene list: Acute myocarditis
